positive regulation of complement activation, classical pathway (GO:0045960)
Homo sapiens, miEAA, GO Annotations indirect mature

microRNAs (1):
- hsa-miR-34a-5p
